Organism: Saccharomyces cerevisiae
Source: YeastEnrichr library GO Biological Process 2018
Set type: genes annotated to a Gene Ontology biological process

Genes (17):
- ATP1 (F1F0 ATP synthase subunit alpha)
- ATP14 (F1F0 ATP synthase subunit h)
- ATP15 (F1F0 ATP synthase subunit epsilon)
- ATP16 (F1F0 ATP synthase subunit delta)
- ATP17 (F1F0 ATP synthase subunit f)
- ATP18 (F1F0 ATP synthase subunit i)
- ATP19 (F1F0 ATP synthase subunit k)
- ATP2 (F1F0 ATP synthase subunit beta)
- ATP20 (F1F0 ATP synthase subunit g)
- ATP3 (F1F0 ATP synthase subunit gamma)
- ATP4 (F1F0 ATP synthase subunit 4)
- ATP5 (F1F0 ATP synthase subunit 5)
- ATP6 (F1F0 ATP synthase subunit a)
- ATP7 (F1F0 ATP synthase subunit d)
- ATP8 (F1F0 ATP synthase subunit 8)
- OLI1 (F0 ATP synthase subunit c)
- TIM11 (F1F0 ATP synthase subunit e)

Gene list: ATP biosynthetic process (GO:0006754)
